Organism: Pseudomonas aeruginosa PAO1
Source: Gene Ontology annotations
Aspect: biological process
Evidence codes: IBA biological aspect of ancestor

Genes annotated directly (1):
- PA3039 (transporter): involved in, IBA

GO term: ammonium homeostasis
Any biological process involved in the maintenance of an internal steady state of ammonium.
Identifier: GO:0097272
Synonyms: ammonia homeostasis
Parent terms: is a inorganic ion homeostasis
